nasal cavity adenocarcinoma
Xenopus laevis, Alliance of Genome Resources disease annotations

A nasal cavity carcinoma that derives from epithelial cells of glandular origin.

Identifier: DOID:4930
Synonyms: adenocarcinoma of nasal cavity; adenocarcinoma of the nasal cavity
Parent terms: is a adenocarcinoma; is a nasal cavity carcinoma
Evidence codes: IEA electronic annotation

Associated genes (1):
- clu.L (clusterin L homeolog): marker via orthology, IEA based on CLU (Hsa)
